Organism: Saccharomyces cerevisiae S288C
Source: Alliance of Genome Resources disease annotations
Evidence codes: IEA electronic annotation; ISS sequence or structural similarity

Associated genes (1):
- MLH3 (mismatch repair protein MLH3): implicated, ISS based on MLH3 (Hsa) PMID:25860149 | implicated via orthology, IEA based on MLH3 (Hsa)

Disease: hereditary nonpolyposis colorectal cancer type 7
A Lynch syndrome that has material basis in mutation in the MLH3 gene on chromosome 14q24.3.
Identifier: DOID:0070276
Synonyms: hereditary nonpolyposis colorectal cancer-7; HNPCC7; MLH3-related Lynch syndrome
Parent terms: is a Lynch syndrome
